GO term: DNA replication-dependent chromatin disassembly
Species: Nakaseomyces glabratus CBS 138
Database: Gene Ontology annotations
Description: The disruption of nucleosomes during DNA replication to allow the replication machinery to access the DNA.
Identifier: GO:0140889
Parent terms: is a chromatin organization
Aspect: biological process
Evidence codes: IEA electronic annotation

Genes annotated directly (1):
- CAGL0D05786g: acts upstream of or within, IEA
